Gene list: PMC7567837-42003 2020 1305 MOESM3 ESM.xlsx-Supplementary Data 6-Supplementary Data 6 FAK-RIP-enriched RNAs More Than Five-Fold Enrichment Compared To Control Log10 Value PTK2
Species: Homo sapiens
Database: Enrichr library Rummagene kinases
Study: PMC7567837
Set type: gene sets mined from supplementary tables of open-access papers
Resource: https://rummagene.com/

Genes (291):
ABCA7, ABHD17A, ACAP3, ADGRL1, AGAP3, AGER, AKT1, ALDH16A1, AMDHD1, AMDHD2, ANKMY1, ANKRD13D, ARHGAP33, ARHGEF1, ARHGEF17, ARID1A, ARVCF, ASPHD1, ATAD3A, ATAD3B, ATAD3C, B4GALNT4, B4GALT2, BAIAP3, BARX1,
BCL7C, BRAT1, BSCL2, BTBD2, C1QL1, CAD, CAPN10, CAPN15, CATSPERG, CCDC200, CCDC57, CDC42BPG, CENPB, CEP131, CFAP119, CHID1, CHTF18, CIC, COL7A1, COMTD1, CORO7, COX6B2, CPSF1, CPT1B, CPTP,
CRACR2B, CROCC, CRYBG2, CSAD, CTU2, CUEDC1, CYB561, D2HGDH, DCAF15, DECR2, DMPK, DMWD, DNASE1, DNHD1, DOT1L, DPP7, DUS1L, DVL2, ELFN2, EME2, EPN1, EPS8L2, FAAP20, FAM174C, FAM178B,
FAM193B, FAM20C, FAM3A, FAM78A, FANCA, FBXL19, FHIP2B, FHOD1, FZR1, GABBR1, GALNT9, GDF11, GET4, GTPBP6, GUK1, H2AB1, H2AB2, H2AB3, H2AX, HDAC10, HDAC7, HELZ2, HES6, HOXB6, HRAS,
ICAM5, IFITM2, IFITM3, IGFBP6, IGFLR1, IL4R, IQCN, IRAK1, IRF3, IRF7, JOSD2, KIF18B, KIF1C, KIFC2, KIFC3, KLHL17, KMT5C, KRABD3, KRT13, KRT14, KRT5, KRT6A, KRT6B, KRT6C, LAMA5,
LAMTOR4, LENG8, LGALS1, LIN7B, LRP1, LRP3, LRRN2, LSP1, LTBP4, MACROD1, MAFK, MAP2K2, MAP3K10, MAP3K11, MAP3K4, MAPK15, MAPK8IP3, MAZ, MBD3, MCOLN1, MED16, METRN, MEX3D, MGLL, MICALL2,
MMP17, MNMIP1, MPND, MROH1, MS4A4A, MS4A4E, MTCL2, MUS81, MVD, MXD3, MXRA8, MYBL2, MYO15B, MYO1F, MYO9B, MZF1, MZT2A, MZT2B, NAPRT, NAT14, NBEAL2, NDUFAF8, NME4, NNAT, NRBP2,
NRGN, NUTM2A, NUTM2B, NUTM2D, NUTM2E, NUTM2F, NUTM2G, OBSCN, OCEL1, OPLAH, PABIR3, PABPC1L, PAXX, PCSK6, PEX11G, PEX16, PGAP3, PIDD1, PIGL, PILRB, PKD1, PKMYT1, PKN3, PKP3, PLEKHA4,
PLEKHG4, PNKP, POLD1, POLM, PPDPF, PPP1R12C, PPP1R14B, PPP2R3B, PRKD2, PRR12, PSRC1, PTDSS2, PTMS, RAB11FIP3, RAI1, RALGDS, RFLNA, RGL2, RHBDF1, RHPN1, RNASE10, RNF207, RNPEPL1, RPS19, RPS28,
RTEL1, SARS2, SELENOO, SEMA4D, SGSM2, SGSM3, SHKBP1, SIGIRR, SLC12A5, SLC25A1, SLC25A10, SLC25A22, SLC29A4, SLC43A2, SLC6A8, SPAG4, SPATC1L, SPON2, SPPL2B, SPSB2, SRRM3, SRRT, SSH3, STK11IP, SVIP,
TAF1C, TARS2, TCF3, TCIRG1, TECPR1, TEDC1, TELO2, TFPT, TKFC, TMEM175, TMEM184A, TMEM63A, TMUB1, TNNT3, TOGARAM2, TOR2A, TRAF2, TRAPPC5, TRIM3, TRPM4, TSSC4, TTYH3, TYK2, UAP1L1, UBALD2,
UNC13D, UPK3BL1, VPS9D1, WDR90, WNK2, YBX1, YDJC, YPEL3, ZDHHC11, ZDHHC11B, ZFYVE28, ZNF219, ZNF276, ZNF414, ZNF746, ZSWIM9
